abnormal respiration
Mus musculus, Mouse Genome Informatics, Mammalian Phenotype annotations of single-gene genotypes

anomaly in the movement of gases into and out of the lung

Identifier: MP:0001943
Synonyms: respiratory anomaly
Parent terms: is a abnormal respiratory system physiology
Child terms with annotated genes: abnormal lung volume (57); abnormal respiratory sounds (7); abnormal respiratory mechanics (135); abnormal respiratory transport (3); abnormal respiratory function (410); decreased respiration (172); increased respiration (1)
Further genes annotated only to more specific terms: 581

Genes whose perturbation gives this phenotype (30):
- Ache (acetylcholinesterase): Ache<tm1.1Pata>/Ache<tm1.1Pata> PMID:18977317; Ache<tm4Pata>/Ache<tm4Pata> PMID:18977317
- Adgrf5 (adhesion G protein-coupled receptor F5): Adgrf5<tm1.2Jpbs>/Adgrf5<tm1.2Jpbs> PMID:23590306
- Aff4 (AF4/FMR2 family, member 4): Aff4<tm1Nosa>/Aff4<tm1Nosa> PMID:16024815
- Arhgap5 (Rho GTPase activating protein 5): Arhgap5<tm1Jset>/Arhgap5<tm1Jset> PMID:12015964
- b2b227Clo: b2b227Clo/b2b227Clo
- Dnah11 (dynein, axonemal, heavy chain 11): Dnah11<b2b1727Clo>/Dnah11<b2b1727Clo>
- Dscam (DS cell adhesion molecule): Dscam<tm1.1Kzy>/Dscam<+> PMID:19261893
- Edaradd (EDAR associated via death domain): Edaradd<cr>/Edaradd<cr> PMID:24539712; Edaradd<cr-2Btlr>/Edaradd<cr-2Btlr>
- Ednra (endothelin receptor type A): Ednra<m1Mhda>/Ednra<+> PMID:27671791; Ednra<m1Mhda>/Ednra<m1Mhda> PMID:27671791
- Fgfr2 (fibroblast growth factor receptor 2): Fgfr2<tm1Schl>/Fgfr2<tm1Schl> PMID:17132737
- Foxi3 (forkhead box I3): Foxi3<em3Akg>/Foxi3<tm1.2Akg> PMID:37041148
- Fut8 (fucosyltransferase 8): Fut8<tm1Nta>/Fut8<tm1Nta> PMID:16236725
- Gba1 (glucosylceramidase beta 1): Gba1<tm1Nsb>/Gba1<tm1Nsb> PMID:1594045
- Hmgn5 (high-mobility group nucleosome binding domain 5): Hmgn5<tm1.2Mbus>/Hmgn5<tm1.2Mbus> PMID:23620591; Hmgn5<tm1.2Mbus>/Y PMID:23620591
- Hmox2 (heme oxygenase 2): Hmox2<tm1Poss>/Hmox2<tm1Poss> PMID:15219859
- Hnf4g (hepatocyte nuclear factor 4, gamma): Hnf4g<tm1Dgen>/Hnf4g<tm1Dgen> PMID:16945327
- Kcnk5 (potassium channel, subfamily K, member 5): Kcnk5<Gt(KST024)Byg>/Kcnk5<Gt(KST024)Byg> PMID:20133877
- Lbr (lamin B receptor): Lbr<ic>/Lbr<ic>
- Mafb (MAF bZIP transcription factor B): Mafb<tm1Mhs>/Mafb<tm1Mhs> PMID:14513037
- Mecp2 (methyl CpG binding protein 2): Mecp2<tm1.1Jae>/Y PMID:11242118; Mecp2<tm1.1Jtc>/Y PMID:24283265; Mecp2<tm2Bird>/Y PMID:28159985
- Myf5 (myogenic factor 5): Myf5<tm2Pas>/Myf5<tm2Pas> PMID:11121437
- Ndn (necdin, MAGE family member): Ndn<tm2Stw>/Ndn<+> PMID:12629158
- Nfib (nuclear factor I/B): Nfib<tm1Hsch>/Nfib<tm1Hsch> PMID:11850179
- Odad2 (outer dynein arm docking complex subunit 2): Odad2<b2b227.1Clo>/Odad2<b2b227.1Clo>
- Phox2a (paired-like homeobox 2a): Phox2a<tm1.1Sgu>/Phox2a<tm1.1Sgu> PMID:14749437
- Phox2b (paired-like homeobox 2b): Phox2b<tm2Jbr>/Phox2b<+> PMID:18198276
- Pitx3 (paired-like homeodomain transcription factor 3): Pitx3<eyl>/Pitx3<eyl> PMID:20033184
- Prrx1 (paired related homeobox 1): Prrx1<tm1Jfm>/Prrx1<tm1Tex> PMID:9876178
- Scg5 (secretogranin V): Scg5<tm1Led>/Scg5<tm1Led> PMID:12021197
- Sepsecs (Sep (O-phosphoserine) tRNA:Sec (selenocysteine) tRNA synthase): Sepsecs<tm1.1Usch>/Sepsecs<tm1.1Usch> PMID:34794077
